Gene list: BL2270 (TCF12)
Species: Homo sapiens
Database: Harmonizome dataset NURSA Protein Complexes
Set type: protein complex
Association: protein-protein complex associations by identification of protein in complex recovered using IP-MS
Measurement: protein complex by immuno-precipitation followed by mass spectrometry

Genes (145):
- TUBA1B (tubulin alpha 1b)
- SEPTIN9 (septin 9)
- EXOSC8 (exosome component 8)
- TUBA3E (tubulin alpha 3e)
- TRIM28 (tripartite motif containing 28)
- TOP2B (DNA topoisomerase II beta)
- TRIP13 (thyroid hormone receptor interactor 13)
- NUMA1 (nuclear mitotic apparatus protein 1)
- U2AF1 (U2 small nuclear RNA auxiliary factor 1)
- HSP90AB1 (heat shock protein 90 alpha family class B member 1)
- HNRNPK (heterogeneous nuclear ribonucleoprotein K)
- LMNA (lamin A/C)
- TAF10 (TATA-box binding protein associated factor 10)
- HNRNPAB (heterogeneous nuclear ribonucleoprotein A/B)
- EPRS1 (glutamyl-prolyl-tRNA synthetase 1)
- LDB2 (LIM domain binding 2)
- NHP2 (NHP2 ribonucleoprotein)
- HNRNPM (heterogeneous nuclear ribonucleoprotein M)
- DCP2 (decapping mRNA 2)
- RPL29 (ribosomal protein L29)
- TUBB (tubulin beta class I)
- OGDHL (oxoglutarate dehydrogenase L)
- MAP3K1 (mitogen-activated protein kinase kinase kinase 1)
- DNAH8 (dynein axonemal heavy chain 8)
- AP3S1 (adaptor related protein complex 3 subunit sigma 1)
- NPM1 (nucleophosmin 1)
- HSPA5 (heat shock protein family A (Hsp70) member 5)
- PDHB (pyruvate dehydrogenase E1 subunit beta)
- OGDH (oxoglutarate dehydrogenase)
- SEPTIN2 (septin 2)
- RPL8 (ribosomal protein L8)
- DKC1 (dyskerin pseudouridine synthase 1)
- RIF1 (replication timing regulatory factor 1)
- HRNR (hornerin)
- YBX1 (Y-box binding protein 1)
- HNRNPUL2 (heterogeneous nuclear ribonucleoprotein U like 2)
- KIF23 (kinesin family member 23)
- EEF1G (eukaryotic translation elongation factor 1 gamma)
- DCD (dermcidin)
- RPL18 (ribosomal protein L18)
- MYH9 (myosin heavy chain 9)
- TOP2A (DNA topoisomerase II alpha)
- IQGAP1 (IQ motif containing GTPase activating protein 1)
- PUF60 (poly(U) binding splicing factor 60)
- HSPA1B (heat shock protein family A (Hsp70) member 1B)
- PRKDC (protein kinase, DNA-activated, catalytic subunit)
- PARP1 (poly(ADP-ribose) polymerase 1)
- DDX5 (DEAD-box helicase 5)
- DCP1A (decapping mRNA 1A)
- NOLC1 (nucleolar and coiled-body phosphoprotein 1)
- HNRNPA1 (heterogeneous nuclear ribonucleoprotein A1)
- RPL7A (ribosomal protein L7a)
- HSPB1 (heat shock protein family B (small) member 1)
- UBAP2L (ubiquitin associated protein 2 like)
- ACTBL2 (actin beta like 2)
- HDAC1 (histone deacetylase 1)
- TCF12 (transcription factor 12)
- FKBP15 (FKBP prolyl isomerase family member 15)
- ACTC1 (actin alpha cardiac muscle 1)
- EFTUD2 (elongation factor Tu GTP binding domain containing 2)
- API5 (apoptosis inhibitor 5)
- WDR82 (WD repeat domain 82)
- DLAT (dihydrolipoamide S-acetyltransferase)
- PTBP1 (polypyrimidine tract binding protein 1)
- PRH2 (proline rich protein HaeIII subfamily 2)
- SMARCD2 (SWI/SNF related BAF chromatin remodeling complex subunit D2)
- EXOSC9 (exosome component 9)
- SEC16A (SEC16 homolog A, endoplasmic reticulum export factor)
- RFC2 (replication factor C subunit 2)
- KPNA2 (karyopherin subunit alpha 2)
- ARID2 (AT-rich interaction domain 2)
- HSPA8 (heat shock protein family A (Hsp70) member 8)
- PCBP1 (poly(rC) binding protein 1)
- HSPD1 (heat shock protein family D (Hsp60) member 1)
- ACACA (acetyl-CoA carboxylase alpha)
- RPLP0 (ribosomal protein lateral stalk subunit P0)
- KPNB1 (karyopherin subunit beta 1)
- QSER1 (glutamine and serine rich 1)
- HNRNPA3 (heterogeneous nuclear ribonucleoprotein A3)
- RPL19 (ribosomal protein L19)
- DLD (dihydrolipoamide dehydrogenase)
- C4B (complement C4B (Chido/Rodgers blood group))
- ARF1 (ARF GTPase 1)
- RPL24 (ribosomal protein L24)
- RBM25 (RNA binding motif protein 25)
- SMARCC2 (SWI/SNF related BAF chromatin remodeling complex subunit C2)
- NCOR1 (nuclear receptor corepressor 1)
- HSPA6 (heat shock protein family A (Hsp70) member 6)
- HSP90B1 (heat shock protein 90 beta family member 1)
- VIM (vimentin)
- MTREX (Mtr4 exosome RNA helicase)
- DSP (desmoplakin)
- MCCC1 (methylcrotonyl-CoA carboxylase subunit 1)
- CSTA (cystatin A)
- HSPA9 (heat shock protein family A (Hsp70) member 9)
- RFC3 (replication factor C subunit 3)
- RPS3 (ribosomal protein S3)
- DDB1 (damage specific DNA binding protein 1)
- CIZ1 (CDKN1A interacting zinc finger protein 1)
- HSP90AA1 (heat shock protein 90 alpha family class A member 1)
- CARM1 (coactivator associated arginine methyltransferase 1)
- RBM39 (RNA binding motif protein 39)
- HDLBP (high density lipoprotein binding protein)
- FAM161A (FAM161 centrosomal protein A)
- TBL1XR1 (TBL1X/Y related 1)
- RPL23A (ribosomal protein L23a)
- DLST (dihydrolipoamide S-succinyltransferase)
- DBT (dihydrolipoamide branched chain transacylase E2)
- DDX21 (DExD-box helicase 21)
- PDHX (pyruvate dehydrogenase complex component X)
- CKAP5 (cytoskeleton associated protein 5)
- EXOSC10 (exosome component 10)
- RFC4 (replication factor C subunit 4)
- TUBB4B (tubulin beta 4B class IVb)
- PRPF8 (pre-mRNA processing factor 8)
- RPL15 (ribosomal protein L15)
- PDHA1 (pyruvate dehydrogenase E1 subunit alpha 1)
- EEF1A1 (eukaryotic translation elongation factor 1 alpha 1)
- UBR5 (ubiquitin protein ligase E3 component n-recognin 5)
- ILF3 (interleukin enhancer binding factor 3)
- MCCC2 (methylcrotonyl-CoA carboxylase subunit 2)
- MTA2 (metastasis associated 1 family member 2)
- DDX52 (DExD-box helicase 52)
- KIFC1 (kinesin family member C1)
- GTF2I (general transcription factor IIi)
- EIF4A3 (eukaryotic translation initiation factor 4A3)
- TTN (titin)
- MLLT10 (MLLT10 histone lysine methyltransferase DOT1L cofactor)
- JUP (junction plakoglobin)
- SPTAN1 (spectrin alpha, non-erythrocytic 1)
- EDC4 (enhancer of mRNA decapping 4)
- EEF1D (eukaryotic translation elongation factor 1 delta)
- DYNC1H1 (dynein cytoplasmic 1 heavy chain 1)
- CREBBP (CREB binding lysine acetyltransferase)
- RPS27A (ribosomal protein S27a)
- PCBP2 (poly(rC) binding protein 2)
- DIDO1 (death inducer-obliterator 1)
- ACTB (actin beta)
- HNRNPD (heterogeneous nuclear ribonucleoprotein D)
- NUP155 (nucleoporin 155)
- MATR3 (matrin 3)
- HNRNPU (heterogeneous nuclear ribonucleoprotein U)
- MAGED2 (MAGE family member D2)
- SP1 (Sp1 transcription factor)
- TARDBP (TAR DNA binding protein)
